# Collecting Duct Principal Cell (id:124)

Organism: Homo sapiens
Source: Enrichr library HuBMAP ASCT plus B augmented w RNAseq Coexpression
Set type: marker genes of a cell type
Resource: https://hubmapconsortium.github.io/ccf-asct-reporter/

Genes (103):
- AGR2 (anterior gradient 2, protein disulphide isomerase family member)
- AGR3 (anterior gradient 3, protein disulphide isomerase family member)
- ALDH3B2 (aldehyde dehydrogenase 3 family member B2)
- AP1M2 (adaptor related protein complex 1 subunit mu 2)
- AQP2 (aquaporin 2)
- AQP3 (aquaporin 3 (Gill blood group))
- AQP5 (aquaporin 5)
- B3GNT3 (UDP-GlcNAc:betaGal beta-1,3-N-acetylglucosaminyltransferase 3)
- BICDL2 (BICD family like cargo adaptor 2)
- BSPRY (B-box and SPRY domain containing)
- C1orf116 (chromosome 1 open reading frame 116)
- C1orf210 (chromosome 1 open reading frame 210)
- CALML3 (calmodulin like 3)
- CAPN13 (calpain 13)
- CAPN8 (calpain 8)
- CBLC (Cbl proto-oncogene C)
- CD164L2 (CD164 molecule like 2)
- CDC50B (cell division cycle 50 P4-ATPase accessory subunit B)
- CDH1 (cadherin 1)
- CEACAM6 (CEA cell adhesion molecule 6)
- CLDN4 (claudin 4)
- CLDN7 (claudin 7)
- CLDN8 (claudin 8)
- CRB3 (crumbs cell polarity complex component 3)
- CWH43 (cell wall biogenesis 43 C-terminal homolog)
- CXCL17 (C-X-C motif chemokine ligand 17)
- CYP4B1 (cytochrome P450 family 4 subfamily B member 1)
- DEFB1 (defensin beta 1)
- EHF (ETS homologous factor)
- ELF3 (E74 like ETS transcription factor 3)
- ELF5 (E74 like ETS transcription factor 5)
- EPN3 (epsin 3)
- ESRP1 (epithelial splicing regulatory protein 1)
- ESRP2 (epithelial splicing regulatory protein 2)
- EVPL (envoplakin)
- FOXI1 (forkhead box I1)
- FOXN1 (forkhead box N1)
- FUT3 (fucosyltransferase 3 (Lewis blood group))
- FXYD3 (FXYD domain containing ion transport regulator 3)
- FXYD4 (FXYD domain containing ion transport regulator 4)
- GGT6 (gamma-glutamyltransferase 6)
- GJB4 (gap junction protein beta 4)
- GRB7 (growth factor receptor bound protein 7)
- GRHL2 (grainyhead like transcription factor 2)
- ILDR1 (immunoglobulin like domain containing receptor 1)
- IRF6 (interferon regulatory factor 6)
- ITGB6 (integrin subunit beta 6)
- KDF1 (keratinocyte differentiation factor 1)
- KLK11 (kallikrein related peptidase 11)
- KRT13 (keratin 13)
- KRT4 (keratin 4)
- LAD1 (ladinin 1)
- LLGL2 (LLGL scribble cell polarity complex component 2)
- LY6D (lymphocyte antigen 6 family member D)
- MPZL2 (myelin protein zero like 2)
- MSMB (microseminoprotein beta)
- MUC16 (mucin 16, cell surface associated)
- MUC20 (mucin 20, cell surface associated)
- NECTIN4 (nectin cell adhesion molecule 4)
- OVOL1 (ovo like transcriptional repressor 1)
- OVOL2 (ovo like zinc finger 2)
- PLA2G4F (phospholipase A2 group IVF)
- PROM2 (prominin 2)
- PRR15L (proline rich 15 like)
- PRSS22 (serine protease 22)
- PRSS8 (serine protease 8)
- RAB25 (RAB25, member RAS oncogene family)
- RBBP8NL (RBBP8 N-terminal like)
- RNF183 (ring finger protein 183)
- RORC (RAR related orphan receptor C)
- S100A14 (S100 calcium binding protein A14)
- SCGB2A1 (secretoglobin family 2A member 1)
- SCNN1A (sodium channel epithelial 1 subunit alpha)
- SCNN1B (sodium channel epithelial 1 subunit beta)
- SCNN1G (sodium channel epithelial 1 subunit gamma)
- SDR16C5 (short chain dehydrogenase/reductase family 16C member 5)
- SERPINB3 (serpin family B member 3)
- SLC13A2 (solute carrier family 13 member 2)
- SLC44A4 (solute carrier family 44 member 4)
- SLC6A14 (solute carrier family 6 member 14)
- SLPI (secretory leukocyte peptidase inhibitor)
- SMIM22 (small integral membrane protein 22)
- SPINT1 (serine peptidase inhibitor, Kunitz type 1)
- ST14 (ST14 transmembrane serine protease matriptase)
- SULT2B1 (sulfotransferase family 2B member 1)
- TACSTD2 (tumor associated calcium signal transducer 2)
- TFCP2L1 (transcription factor CP2 like 1)
- TJP3 (tight junction protein 3)
- TMC4 (transmembrane channel like 4)
- TMEM125 (transmembrane protein 125)
- TMEM174 (transmembrane protein 174)
- TMEM184A (transmembrane protein 184A)
- TMEM45B (transmembrane protein 45B)
- TMEM61 (transmembrane protein 61)
- TMPRSS2 (transmembrane serine protease 2)
- TMPRSS4 (transmembrane serine protease 4)
- TRIM29 (tripartite motif containing 29)
- TSPAN1 (tetraspanin 1)
- UGT1A6 (UDP glucuronosyltransferase family 1 member A6)
- UMOD (uromodulin)
- VGLL1 (vestigial like family member 1)
- VTCN1 (V-set domain containing T cell activation inhibitor 1)
- WFDC2 (WAP four-disulfide core domain 2)
